Allium cepa: curated Gene Ontology annotations
Source: UniProt-GOA
Evidence codes: IDA direct assay; IMP mutant phenotype; IPI physical interaction; ISS sequence or structural similarity

nuclear lamina (cellular component, GO:0005652)
- NMCP1 (Nuclear matrix constituent protein 1): located in, IDA PMID:23378381

nuclear matrix (cellular component, GO:0016363)
- NMCP1: located in, IDA PMID:23378381

nuclear matrix organization (biological process, GO:0043578)
- NMCP1: involved in, IMP PMID:23378381

alliin lyase activity (molecular function, GO:0047654)
- P31757 (Alliin lyase): enables, ISS

chloride ion binding (molecular function, GO:0031404)
- P31757: enables, ISS

protein binding (molecular function, GO:0005515)
- Q9SDP3 (Thioredoxin domain-containing protein): enables, IPI with UniProtKB:Q9SDP4 PMID:17692849
- Q9SDP4 (sulfate adenylyltransferase): enables, IPI with UniProtKB:Q9SDP3 PMID:17692849

pyridoxal phosphate binding (molecular function, GO:0030170)
- P31757: enables, ISS
